GO term: mitochondrial outer membrane translocase complex
Species: Caenorhabditis elegans
Database: Gene Ontology annotations
Description: A large complex of the mitochondrial outer membrane that mediates transport of proteins into all mitochondrial compartments.
Identifier: GO:0005742
Synonyms: mitochondrion outer membrane translocase complex
Parent terms: is a outer mitochondrial membrane protein complex
Child terms with annotated genes: SAM complex (3)
Aspect: cellular component
Evidence codes: IBA biological aspect of ancestor; IEA electronic annotation

Genes annotated directly (5):
- F32B4.2 (Peroxisome biogenesis protein 3-2-like): part of, IEA; IBA
- tomm-20 (Mitochondrial import receptor subunit TOM20 homolog): part of, IEA; IBA
- tomm-22 (Mitochondrial import receptor subunit TOM22 homolog): part of, IBA
- tomm-40 (Mitochondrial import receptor subunit TOM40 homolog): part of, IBA
- tomm-7 (Mitochondrial import receptor subunit TOM7 homolog): part of, IEA; IBA

Further genes annotated to more specific terms (3):
gop-3, mtx-1, mtx-2
